microRNA set: FOXP1
Species: Homo sapiens
Database: miEAA, NPInter mature

microRNAs (86):
- hsa-miR-100-5p
- hsa-miR-103a-2-5p
- hsa-miR-107
- hsa-miR-1229-3p
- hsa-miR-1252-5p
- hsa-miR-1286
- hsa-miR-1288-3p
- hsa-miR-139-3p
- hsa-miR-141-3p
- hsa-miR-143-3p
- hsa-miR-16-2-3p
- hsa-miR-17-3p
- hsa-miR-181a-3p
- hsa-miR-181b-5p
- hsa-miR-181c-3p
- hsa-miR-181d-5p
- hsa-miR-184
- hsa-miR-18a-3p
- hsa-miR-18b-5p
- hsa-miR-191-3p
- hsa-miR-1910-5p
- hsa-miR-1914-3p
- hsa-miR-1915-3p
- hsa-miR-195-3p
- hsa-miR-200a-3p
- hsa-miR-2053
- hsa-miR-22-3p
- hsa-miR-224-3p
- hsa-miR-299-3p
- hsa-miR-302a-3p
- hsa-miR-302c-3p
- hsa-miR-3122
- hsa-miR-3125
- hsa-miR-3143
- hsa-miR-3148
- hsa-miR-3154
- hsa-miR-3160-3p
- hsa-miR-3162-5p
- hsa-miR-3163
- hsa-miR-3169
- hsa-miR-3173-3p
- hsa-miR-3185
- hsa-miR-320a-3p
- hsa-miR-320b
- hsa-miR-320c
- hsa-miR-320d
- hsa-miR-323a-3p
- hsa-miR-323b-3p
- hsa-miR-330-3p
- hsa-miR-337-3p
- hsa-miR-338-3p
- hsa-miR-370-3p
- hsa-miR-374a-3p
- hsa-miR-374b-3p
- hsa-miR-377-3p
- hsa-miR-4262
- hsa-miR-429
- hsa-miR-4297
- hsa-miR-431-5p
- hsa-miR-4429
- hsa-miR-450b-3p
- hsa-miR-455-3p
- hsa-miR-4735-5p
- hsa-miR-488-3p
- hsa-miR-493-5p
- hsa-miR-509-3-5p
- hsa-miR-509-3p
- hsa-miR-513b-5p
- hsa-miR-522-3p
- hsa-miR-543
- hsa-miR-544a
- hsa-miR-548h-5p
- hsa-miR-548p
- hsa-miR-548t-5p
- hsa-miR-548x-3p
- hsa-miR-561-3p
- hsa-miR-593-3p
- hsa-miR-624-3p
- hsa-miR-629-3p
- hsa-miR-655-3p
- hsa-miR-6893-3p
- hsa-miR-769-3p
- hsa-miR-943
- hsa-miR-944
- hsa-miR-96-3p
- hsa-miR-98-5p
